Organism: Homo sapiens
Source: Enrichr library Rummagene kinases
Set type: gene sets mined from supplementary tables of open-access papers
Resource: https://rummagene.com/

Genes (139):
- RFC1 (replication factor C subunit 1)
- NEIL3 (nei like DNA glycosylase 3)
- POLE4 (DNA polymerase epsilon 4, accessory subunit)
- APEX1 (apurinic/apyrimidinic endodeoxyribonuclease 1)
- MBD4 (methyl-CpG binding domain 4, DNA glycosylase)
- DNTT (DNA nucleotidylexotransferase)
- RPA1 (replication protein A1)
- NHEJ1 (non-homologous end joining factor 1)
- FANCB (FA complementation group B)
- ERCC6 (ERCC excision repair 6, chromatin remodeling factor)
- CETN2 (centrin 2)
- CUL4A (cullin 4A)
- ERCC1 (ERCC excision repair 1, endonuclease non-catalytic subunit)
- FANCE (FA complementation group E)
- PARP2 (poly(ADP-ribose) polymerase 2)
- GTF2H3 (general transcription factor IIH subunit 3)
- POLD1 (DNA polymerase delta 1, catalytic subunit)
- ERCC8 (ERCC excision repair 8, CSA ubiquitin ligase complex subunit)
- LIG4 (DNA ligase 4)
- GTF2H1 (general transcription factor IIH subunit 1)
- APLF (aprataxin and PNKP like factor)
- RFC2 (replication factor C subunit 2)
- RIF1 (replication timing regulatory factor 1)
- XRCC1 (X-ray repair cross complementing 1)
- RAD23A (RAD23 nucleotide excision repair protein A)
- PARP4 (poly(ADP-ribose) polymerase family member 4)
- SLX1B (structure-specific endonuclease subunit SLX1B)
- CENPS-CORT (CENPS-CORT readthrough)
- CUL5 (cullin 5)
- RAD18 (RAD18 E3 ubiquitin protein ligase)
- ERCC3 (ERCC excision repair 3, TFIIH core complex helicase subunit)
- MLH1 (mutL homolog 1)
- DDB1 (damage specific DNA binding protein 1)
- CDK7 (cyclin dependent kinase 7)
- RFC3 (replication factor C subunit 3)
- HMGB1 (high mobility group box 1)
- FAAP24 (FA core complex associated protein 24)
- UVSSA (UV stimulated scaffold protein A)
- REV3L (REV3 like, DNA directed polymerase zeta catalytic subunit)
- PRKDC (protein kinase, DNA-activated, catalytic subunit)
- WRN (WRN RecQ like helicase)
- XPC (XPC complex subunit, DNA damage recognition and repair factor)
- MPG (N-methylpurine DNA glycosylase)
- RAD23B (RAD23 nucleotide excision repair protein B)
- SLX1A (structure-specific endonuclease subunit SLX1A)
- UNG (uracil DNA glycosylase)
- UBE2T (ubiquitin conjugating enzyme E2 T)
- TELO2 (telomere maintenance 2)
- MMS19 (MMS19 cytosolic iron-sulfur assembly component)
- XPA (XPA, DNA damage recognition and repair factor)
- RBX1 (ring-box 1)
- FAN1 (FANCD2 and FANCI associated nuclease 1)
- REV1 (REV1 DNA directed polymerase)
- MLH3 (mutL homolog 3)
- NEIL2 (nei like DNA glycosylase 2)
- XRCC5 (X-ray repair cross complementing 5)
- FAAP100 (FA core complex associated protein 100)
- APTX (aprataxin)
- APEX2 (apurinic/apyrimidinic endodeoxyribonuclease 2)
- POLE (DNA polymerase epsilon, catalytic subunit)
- UBE2A (ubiquitin conjugating enzyme E2 A)
- PMS2 (PMS1 homolog 2, mismatch repair system component)
- ERCC2 (ERCC excision repair 2, TFIIH core complex helicase subunit)
- FANCF (FA complementation group F)
- XRCC4 (X-ray repair cross complementing 4)
- CCNH (cyclin H)
- HES1 (hes family bHLH transcription factor 1)
- UBE2B (ubiquitin conjugating enzyme E2 B)
- MAD2L2 (mitotic arrest deficient 2 like 2)
- FANCA (FA complementation group A)
- ERCC4 (ERCC excision repair 4, endonuclease catalytic subunit)
- MSH2 (mutS homolog 2)
- LIG3 (DNA ligase 3)
- FAAP20 (FA core complex associated protein 20)
- SHPRH (SNF2 histone linker PHD RING helicase)
- RNF8 (ring finger protein 8)
- PALB2 (partner and localizer of BRCA2)
- PARP1 (poly(ADP-ribose) polymerase 1)
- CENPS (centromere protein S)
- UBE2N (ubiquitin conjugating enzyme E2 N)
- RFC5 (replication factor C subunit 5)
- ERCC5 (ERCC excision repair 5, endonuclease)
- NEIL1 (nei like DNA glycosylase 1)
- POLD4 (DNA polymerase delta 4, accessory subunit)
- PCNA (proliferating cell nuclear antigen)
- POLE3 (DNA polymerase epsilon 3, accessory subunit)
- GTF2H4 (general transcription factor IIH subunit 4)
- WDR48 (WD repeat domain 48)
- MSH4 (mutS homolog 4)
- OGG1 (8-oxoguanine DNA glycosylase)
- MSH5 (mutS homolog 5)
- TOP3B (DNA topoisomerase III beta)
- HLTF (helicase like transcription factor)
- TDG (thymine DNA glycosylase)
- PMS1 (PMS1 homolog 1, mismatch repair system component)
- RPA3 (replication protein A3)
- PNKP (polynucleotide kinase 3'-phosphatase)
- UBE2NL (ubiquitin conjugating enzyme E2 N like (gene/pseudogene))
- FANCD2 (FA complementation group D2)
- POLH (DNA polymerase eta)
- SMUG1 (single-strand-selective monofunctional uracil-DNA glycosylase 1)
- GTF2H5 (general transcription factor IIH subunit 5)
- FANCG (FA complementation group G)
- RAD51 (RAD51 recombinase)
- POLN (DNA polymerase nu)
- POLM (DNA polymerase mu)
- POLK (DNA polymerase kappa)
- FANCC (FA complementation group C)
- USP1 (ubiquitin specific peptidase 1)
- MSH6 (mutS homolog 6)
- CUL3 (cullin 3)
- XRCC2 (X-ray repair cross complementing 2)
- POLE2 (DNA polymerase epsilon 2, accessory subunit)
- DCLRE1C (DNA cross-link repair 1C)
- POLD3 (DNA polymerase delta 3, accessory subunit)
- RPA2 (replication protein A2)
- NBN (nibrin)
- MNAT1 (MNAT1 component of CDK activating kinase)
- XAB2 (XPA binding protein 2)
- POLB (DNA polymerase beta)
- FANCI (FA complementation group I)
- MUTYH (mutY DNA glycosylase)
- TDP1 (tyrosyl-DNA phosphodiesterase 1)
- RMI2 (RecQ mediated genome instability 2)
- RNF168 (ring finger protein 168)
- NTHL1 (nth like DNA glycosylase 1)
- RAD51C (RAD51 paralog C)
- POLL (DNA polymerase lambda)
- POLI (DNA polymerase iota)
- FANCL (FA complementation group L)
- PARP3 (poly(ADP-ribose) polymerase family member 3)
- MSH3 (mutS homolog 3)
- BARD1 (BRCA1 associated RING domain 1)
- BRCA1 (BRCA1 DNA repair associated)
- RMI1 (RecQ mediated genome instability 1)
- DDB2 (damage specific DNA binding protein 2)
- UBE2V2 (ubiquitin conjugating enzyme E2 V2)
- XRCC6 (X-ray repair cross complementing 6)
- TP53BP1 (tumor protein p53 binding protein 1)

Gene list: PMC9381822-Table 2.xlsx-Sheet1-Supplementary Table 2 DDR Pathway Genes List In Addition To HRR DDR1
Study: PMC9381822
